# MP:0002209 decreased germ cell number

Organism: Mus musculus
Source: Enrichr library MGI Mammalian Phenotype 2017
Set type: genes associated with a phenotype

Genes (18):
- Kif18a (kinesin family member 18A)
- Wt1 (WT1 transcription factor)
- Sox3 (SRY (sex determining region Y)-box 3)
- Pds5b (PDS5 cohesin associated factor B)
- Fanca (Fanconi anemia, complementation group A)
- Ahr (aryl-hydrocarbon receptor)
- Gja1 (gap junction protein, alpha 1)
- Ar (androgen receptor)
- Insl3 (insulin-like 3)
- Lin28a (lin-28 homolog A)
- Bcl2l2 (BCL2-like 2)
- Cdk5rap2 (CDK5 regulatory subunit associated protein 2)
- Rxrb (retinoid X receptor beta)
- Dnd1 (DND microRNA-mediated repression inhibitor 1)
- Zfx (zinc finger protein X-linked)
- Tbpl1 (TATA box binding protein-like 1)
- Fancc (Fanconi anemia, complementation group C)
- Msh4 (mutS homolog 4)
